GO term: ubiquitin-modified protein reader activity
Species: Xenopus laevis
Database: Gene Ontology annotations
Description: A molecular adaptor recognizes and binds a target protein containing a ubiquitination modification and brings the target protein into contact with another protein to allow those proteins to function in a coordinated way.
Identifier: GO:0140036
Synonyms: ubiquitin-dependent protein binding
Parent terms: is a ubiquitin-like protein reader activity
Aspect: molecular function
Evidence codes: IEA electronic annotation

Genes annotated directly: enables, IEA (4):
ankrd13a.L ankrd13a.S ankrd13b.L ankrd13b.S
